# autosomal dominant intellectual developmental disorder

Organism: Mus musculus
Source: Rat Genome Database disease ontology annotations
Evidence codes: IAGP association of genotype and phenotype; ISO sequence orthology

A intellectual disability characterized by an autosomal dominant inheritance pattern.

Genes annotated directly (16):
- Grin2b (glutamate receptor, ionotropic, NMDA2B (epsilon 2)): ISO from ClinVar PMID:25741868
- Auts2 (autism susceptibility candidate 2): IAGP from MouseDO
- Csnk2b (casein kinase 2, beta polypeptide): ISO from ClinVar PMID:25741868
- Zfp292 (zinc finger protein 292): ISO from ClinVar PMID:25741868
- Kcnq5 (potassium voltage-gated channel, subfamily Q, member 5): ISO from ClinVar PMID:25741868
- Jarid2 (jumonji and AT-rich interaction domain containing 2): ISO from ClinVar PMID:25741868
- Deaf1 (DEAF1, transcription factor): ISO from ClinVar PMID:25741868
- Brsk2 (BR serine/threonine kinase 2): ISO from ClinVar PMID:25741868
- Scn2a (sodium channel, voltage-gated, type II, alpha): ISO from ClinVar PMID:25741868
- Polg (polymerase (DNA directed), gamma): ISO from ClinVar PMID:14745080
- Trpm3 (transient receptor potential cation channel, subfamily M, member 3): ISO from ClinVar PMID:25741868
- Ldb1 (LIM domain binding 1): ISO from ClinVar PMID:25741868
- Cltc (clathrin heavy chain): ISO from ClinVar PMID:25741868
- Gnb1 (guanine nucleotide binding protein (G protein), beta 1): ISO from ClinVar PMID:25741868
- Zbtb18 (zinc finger and BTB domain containing 18): IAGP from MouseDO
- Mbd5 (methyl-CpG binding domain protein 5): IAGP from MouseDO

Genes annotated directly: ISO from ClinVar (5):
Naa10, Prickle2, Cic, Kat6b, Smarca2

Further genes annotated to more specific terms (145):
- Dpp6 (dipeptidylpeptidase 6)
- Med13 (mediator complex subunit 13)
- Kmt5b (lysine methyltransferase 5B)
- Arid1a (AT-rich interaction domain 1A)
- Camk2b (calcium/calmodulin-dependent protein kinase II, beta)
- Hivep2 (human immunodeficiency virus type I enhancer binding protein 2)
- Pum1 (pumilio RNA-binding family member 1)
- Ap2m1 (adaptor-related protein complex 2, mu 1 subunit)
- Ctnnb1 (catenin beta 1)
- Srrm2 (serine/arginine repetitive matrix 2)
- Ocrl (OCRL, inositol polyphosphate-5-phosphatase)
- Pogz (pogo transposable element with ZNF domain)
- Qars1 (glutaminyl-tRNA synthetase 1)
- Ahdc1 (AT hook, DNA binding motif, containing 1)
- Syngap1 (synaptic Ras GTPase activating protein 1 homolog (rat))
- Chd3 (chromodomain helicase DNA binding protein 3)
- Tlk2 (tousled-like kinase 2 (Arabidopsis))
- Epb41l1 (erythrocyte membrane protein band 4.1 like 1)
- Ints6 (integrator complex subunit 6)
- Rarb (retinoic acid receptor, beta)
- Cert1 (ceramide transporter 1)
- Gigyf1 (GRB10 interacting GYF protein 1)
- Pip5k1c (phosphatidylinositol-4-phosphate 5-kinase, type 1 gamma)
- Taok1 (TAO kinase 1)
- Kif1a (kinesin family member 1A)
- Nus1 (NUS1 dehydrodolichyl diphosphate synthase subunit)
- Dpf2 (double PHD fingers 2)
- Tanc2 (tetratricopeptide repeat, ankyrin repeat and coiled-coil containing 2)
- Pacs1 (phosphofurin acidic cluster sorting protein 1)
- Champ1 (chromosome alignment maintaining phosphoprotein 1)
- Psmc3 (proteasome (prosome, macropain) 26S subunit, ATPase 3)
- Set (SET nuclear proto-oncogene)
- Psmc5 (protease (prosome, macropain) 26S subunit, ATPase 5)
- Gm24407 (predicted gene, 24407)
- Smarcd1 (SWI/SNF related BAF chromatin remodeling complex subunit D1)
- Sox11 (SRY (sex determining region Y)-box 11)
- Stag1 (STAG1 cohesin complex component)
- Nfe2l2 (nuclear factor, erythroid derived 2, like 2)
- Chd4 (chromodomain helicase DNA binding protein 4)
- Lrrc7 (leucine rich repeat containing 7)
- Dip2b (disco interacting protein 2 homolog B)
- Taf4 (TATA-box binding protein associated factor 4)
- Pip5k1a (phosphatidylinositol-4-phosphate 5-kinase, type 1 alpha)
- Dhx30 (DExH-box helicase 30)
- Setd5 (SET domain containing 5)
- Setd2 (SET domain containing 2)
- Ddx17 (DEAD box helicase 17)
- Hnrnpc (heterogeneous nuclear ribonucleoprotein C)
- Zmynd11 (zinc finger, MYND domain containing 11)
- Atxn7l3 (ataxin 7-like 3)
- Cog6 (component of oligomeric golgi complex 6)
- Gria1 (glutamate receptor, ionotropic, AMPA1 (alpha 1))
- Kmt2e (lysine (K)-specific methyltransferase 2E)
- Ryr1 (ryanodine receptor 1, skeletal muscle)
- Camk2a (calcium/calmodulin-dependent protein kinase II alpha)
- Mark2 (MAP/microtubule affinity regulating kinase 2)
- Unc13a (unc-13 homolog A)
- Rab11b (RAB11B, member RAS oncogene family)
- Smarce1 (SWI/SNF related BAF chromatin remodeling complex subunit E1)
- Tnpo2 (transportin 2 (importin 3, karyopherin beta 2b))
- Tor1a (torsin family 1, member A (torsin A))
- Fam13a (family with sequence similarity 13, member A)
- Trip12 (thyroid hormone receptor interactor 12)
- Kansl1 (KAT8 regulatory NSL complex subunit 1)
- Kdm2b (lysine (K)-specific demethylase 2B)
- Cul3 (cullin 3)
- Dyrk1a (dual-specificity tyrosine phosphorylation regulated kinase 1a)
- Fbxo11 (F-box protein 11)
- Supt16 (SPT16, facilitates chromatin remodeling subunit)
- Ubr5 (ubiquitin protein ligase E3 component n-recognin 5)
- Ppp2r5c (protein phosphatase 2, regulatory subunit B', gamma)
- Yy1 (YY1 transcription factor)
- Frmd5 (FERM domain containing 5)
- Ppp2ca (protein phosphatase 2 (formerly 2A), catalytic subunit, alpha isoform)
- Smarcc2 (SWI/SNF related BAF chromatin remodeling complex subunit C2)
- Dlg4 (discs large MAGUK scaffold protein 4)
- Ndufa13 (NADH:ubiquinone oxidoreductase subunit A13)
- Kdm4b (lysine (K)-specific demethylase 4B)
- H3f3a (H3.3 histone A)
- Wdfy3 (WD repeat and FYVE domain containing 3)
- Kdm8 (lysine (K)-specific demethylase 8)
- Osm (oncostatin M)
- Camk2g (calcium/calmodulin-dependent protein kinase II gamma)
- Atp2b1 (ATPase, Ca++ transporting, plasma membrane 1)
- Trio (triple functional domain (PTPRF interacting))
- Dhx9 (DExH-box helicase 9)
- Rac1 (Rac family small GTPase 1)
- Dock8 (dedicator of cytokinesis 8)
- Fbxw7 (F-box and WD-40 domain protein 7)
- U2af2 (U2 small nuclear ribonucleoprotein auxiliary factor (U2AF) 2)
- Gatad2b (GATA zinc finger domain containing 2B)
- Src (src proto-oncogene, non-receptor tyrosine kinase)
- Dzip1 (DAZ interacting protein 1)
- Polr1a (polymerase (RNA) I polypeptide A)
- Rfx7 (regulatory factor X, 7)
- Setd1a (SET domain containing 1A)
- Ppp2r5d (protein phosphatase 2, regulatory subunit B', delta)
- Naa15 (N(alpha)-acetyltransferase 15, NatA auxiliary subunit)
- Ywhaz (tyrosine 3-monooxygenase/tryptophan 5-monooxygenase activation protein, zeta polypeptide)
- Cacng2 (calcium channel, voltage-dependent, gamma subunit 2)
- Cdh15 (cadherin 15)
- Grin1 (glutamate receptor, ionotropic, NMDA1 (zeta 1))
- Kat6a (K(lysine) acetyltransferase 6A)
- Wdr1 (WD repeat domain 1)
- Arid1b (AT-rich interaction domain 1B)
- Srsf1 (serine and arginine-rich splicing factor 1)
- Ctcf (CCCTC-binding factor)
- Kirrel3 (kirre like nephrin family adhesion molecule 3)
- Scaf4 (SR-related CTD-associated factor 4)
- Eef1a2 (eukaryotic translation elongation factor 1 alpha 2)
- Setbp1 (SET binding protein 1)
- Col5a1 (collagen, type V, alpha 1)
- Tbl1xr1 (Tbl1x/y related 1)
- Klhl20 (kelch-like 20)
- Chd2 (chromodomain helicase DNA binding protein 2)
- Gm25313 (predicted gene, 25313)
- Cacna1c (calcium channel, voltage-dependent, L type, alpha 1C subunit)
- Rnf2 (ring finger protein 2)
- Bicra (BRD4 interacting chromatin remodeling complex associated protein)
- Ash1l (ASH1 like histone lysine methyltransferase)
- H3f3b (H3.3 histone B)
- Kmt2b (lysine (K)-specific methyltransferase 2B)
- Ints1 (integrator complex subunit 1)
- Pura (purine rich element binding protein A)
- Mef2c (myocyte enhancer factor 2C)
- Kmt2d (lysine (K)-specific methyltransferase 2D)
- Gli3 (GLI-Kruppel family member GLI3)
- Ppp2r1a (protein phosphatase 2, regulatory subunit A, alpha)
- Sox4 (SRY (sex determining region Y)-box 4)
- Gli2 (GLI-Kruppel family member GLI2)
- Myt1l (myelin transcription factor 1-like)
- Brd4 (bromodomain containing 4)
- Smarcb1 (SWI/SNF related BAF chromatin remodeling complex subunit B1)
- Bptf (bromodomain PHD finger transcription factor)
- Cacna1a (calcium channel, voltage-dependent, P/Q type, alpha 1A subunit)
- Mycbp2 (MYC binding protein 2, E3 ubiquitin protein ligase)
- Tra2b (transformer 2 beta)
- Chd1 (chromodomain helicase DNA binding protein 1)
- Adnp (activity-dependent neuroprotective protein)
- Kcnk3 (potassium channel, subfamily K, member 3)
- Plin4 (perilipin 4)
- Zbtb7a (zinc finger and BTB domain containing 7a)
- Arid2 (AT-rich interaction domain 2)
- Lman2l (lectin, mannose-binding 2-like)
- Smarca4 (SWI/SNF related, matrix associated, actin dependent regulator of chromatin, subfamily a, member 4)

Identifier: DOID:0060307
Synonyms: autosomal dominant intellectual disability; autosomal dominant mental retardation; autosomal dominant non-syndromic intellectual disability; autosomal dominant non-syndromic mental retardation
Parent terms: is a autosomal dominant disease; is a intellectual disability
Child terms with annotated genes: Koolen de Vries syndrome (1); Bryant-Li-Bhoj neurodevelopmental syndrome (2); developmental delay, dysmorphic facies, and brain anomalies (1); autosomal dominant intellectual developmental disorder 57 (2); autosomal dominant intellectual developmental disorder 58 (1); autosomal dominant intellectual developmental disorder 59 (1); autosomal dominant intellectual developmental disorder 61 (3); autosomal dominant intellectual developmental disorder 62 (1); autosomal dominant intellectual developmental disorder 63 with macrocephaly (1); autosomal dominant intellectual developmental disorder 64 (1); autosomal dominant intellectual developmental disorder 65 (2); autosomal dominant intellectual developmental disorder 66 (1); autosomal dominant intellectual developmental disorder 67 (1); autosomal dominant intellectual developmental disorder 68 (1); autosomal dominant intellectual developmental disorder 69 (1); autosomal dominant intellectual developmental disorder 70 (1); autosomal dominant intellectual developmental disorder 71 with behavioral abnormalities (1); autosomal dominant intellectual developmental disorder 72 (1); autosomal dominant intellectual developmental disorder 73 (2); autosomal dominant intellectual developmental disorder 74 (1); autosomal dominant intellectual developmental disorder 75 (1); autosomal dominant intellectual developmental disorder type FRA12A (1); autosomal dominant intellectual developmental disorder 60 with seizures (2); intellectual developmental disorder with dysmorphic facies and behavioral abnormalities (1); neurodevelopmental disorder with or without autism or seizures (2); ReNU syndrome (1); neurodevelopmental disorder with speech delay, movement abnormalities, and seizures (1); intellectual developmental disorder with seizures and dysmorphic facies (1); autosomal dominant intellectual developmental disorder 1 (7); autosomal dominant intellectual developmental disorder 2 (1); autosomal dominant intellectual developmental disorder 3 (1); autosomal dominant intellectual developmental disorder 4 (1); autosomal dominant intellectual developmental disorder 5 (1); autosomal dominant intellectual developmental disorder 6 (1); autosomal dominant intellectual developmental disorder 7 (1); autosomal dominant neurodevelopmental disorder with or without hyperkinetic movements and seizures (1); NESCAV syndrome (2); autosomal dominant intellectual developmental disorder 10 (1); autosomal dominant intellectual developmental disorder 11 (1); Schuurs-Hoeijmakers syndrome (1); GAND syndrome (1); autosomal dominant intellectual developmental disorder 19 (1); neurodevelopmental disorder with hypotonia, stereotypic hand movements, and impaired language (2); autosomal dominant intellectual developmental disorder 21 (1); autosomal dominant intellectual developmental disorder 22 (1); autosomal dominant intellectual developmental disorder 23 (2); Vulto-van Silfout-de Vries syndrome (1); Xia-Gibbs syndrome (1); autosomal dominant intellectual developmental disorder 26 (4); Coffin-Siris syndrome 9 (1); Helsmoortel-Van Der Aa syndrome (1); autosomal dominant intellectual developmental disorder 29 (2); autosomal dominant intellectual developmental disorder 30 (2); autosomal dominant intellectual developmental disorder 31 (1); Arboleda-Tham syndrome (3); autosomal dominant intellectual developmental disorder 33 (1); autosomal dominant intellectual developmental disorder 34 (1); autosomal dominant intellectual developmental disorder 35 (1); autosomal dominant intellectual developmental disorder 36 (1); White-Sutton syndrome (3)
